neutrophil homeostasis
Homo sapiens, Gene Ontology annotations

The process of regulating the proliferation and elimination of neutrophils such that the total number of neutrophils within a whole or part of an organism is stable over time in the absence of an outside stimulus.

Identifier: GO:0001780
Parent terms: is a leukocyte homeostasis; is a myeloid cell homeostasis
Child terms with annotated genes: neutrophil apoptotic process (2); neutrophil clearance (3)
Aspect: biological process
Evidence codes: IEA electronic annotation; IMP mutant phenotype; ISS sequence or structural similarity

Genes annotated directly (6):
- ANXA1 (annexin A1): involved in, IMP (occurs in bone marrow cell) PMID:21957127; IEA
- BTK (Bruton tyrosine kinase): involved in, IEA
- MPL (MPL proto-oncogene, thrombopoietin receptor): involved in, IEA
- MTHFD1 (methylenetetrahydrofolate dehydrogenase, cyclohydrolase and formyltetrahydrofolate synthetase 1): involved in, IEA
- PDE4B (phosphodiesterase 4B): involved in, ISS
- SH2B3 (SH2B adaptor protein 3): involved in, IEA; ISS PMID:27430239

Further genes annotated to more specific terms (4):
- IL6 (interleukin 6)
- XKR8 (XK related 8)
- HCAR2 (hydroxycarboxylic acid receptor 2)
- HMGB1 (high mobility group box 1)
